quinolinate biosynthetic process
Mus musculus, Gene Ontology annotations

The chemical reactions and pathways resulting in the formation of quinolinate, the anion of quinolinic acid, also known as 2,3-pyridinedicarboxylic acid.

Identifier: GO:0019805
Synonyms: quinolinate anabolism; quinolinate biosynthesis; quinolinate formation; quinolinate synthesis
Parent terms: is a dicarboxylic acid biosynthetic process; is a quinolinate metabolic process; is a pyridine-containing compound biosynthetic process
Aspect: biological process
Evidence codes: IBA biological aspect of ancestor; IDA direct assay; IEA electronic annotation; IMP mutant phenotype; ISO sequence orthology; ISS sequence or structural similarity

Genes annotated directly (5):
- Haao (3-hydroxyanthranilate 3,4-dioxygenase): involved in, ISS; IBA; IEA; ISO
- Htt (huntingtin): acts upstream of or within, IMP PMID:16697652
- Ido1 (indoleamine 2,3-dioxygenase 1): involved in, IDA PMID:2419335
- Kmo (kynurenine 3-monooxygenase): involved in, IMP PMID:26752518; IEA
- Kynu (kynureninase): involved in, ISO; IEA
